Phenotype: increased hair follicle apoptosis
Species: Mus musculus
Database: Mouse Genome Informatics, Mammalian Phenotype annotations of single-gene genotypes
Description: greater than expected levels of programmed cell death of cells in the epidermis from which the hair shaft develops
Identifier: MP:0011195
Parent terms: is a increased apoptosis; is a abnormal hair follicle physiology

Genes whose perturbation gives this phenotype (6):
- Ctnnb1 (catenin beta 1): Ctnnb1<tm1(Nfkbia)Rsu>/Ctnnb1<+> PMID:11585809
- Fgf10 (fibroblast growth factor 10): Fgf10<tm1Ska>/Fgf10<tm1Ska> PMID:11062007
- Krt17 (keratin 17): Krt17<tm1Cou>/Krt17<tm1Cou> PMID:12050118
- Pkp3 (plakophilin 3): Pkp3<tm1.1Fvr>/Pkp3<tm1.1Fvr> PMID:18079750
- Sgk3 (serum/glucocorticoid regulated kinase 3): Sgk3<tm1Okad>/Sgk3<tm1Okad> PMID:16103225
- Zmpste24 (zinc metallopeptidase, STE24): Zmpste24<tm1Otin>/Zmpste24<tm1Otin> PMID:11923874
